Cystadenoma, Serous
Homo sapiens, DisGeNET, all sources

UMLS: C0206709
Class: Neoplastic Process

Score below 0.1, mostly text-mined (18):
- VHL (von Hippel-Lindau tumor suppressor)
- BRAF (B-Raf proto-oncogene, serine/threonine kinase)
- TP53 (tumor protein p53)
- KRAS (KRas proto-oncogene, GTPase)
- PDCD4 (programmed cell death 4)
- AR (androgen receptor)
- CDKN2A (cyclin dependent kinase inhibitor 2A)
- EPHA1 (EPH receptor A1)
- FSHR (follicle stimulating hormone receptor)
- GNAS (GNAS complex locus)
- SMAD4 (SMAD family member 4)
- MRE11 (MRE11 double strand break repair nuclease)
- NASP (nuclear autoantigenic sperm protein)
- PAEP (progestagen associated endometrial protein)
- SDC1 (syndecan 1)
- PDCD5 (programmed cell death 5)
- EBAG9 (estrogen receptor binding site associated antigen 9)
- MIR21 (microRNA 21)
